Organism: Homo sapiens
Source: miEAA, miRTarBase mature

microRNAs (34):
hsa-miR-1178-5p, hsa-miR-1182, hsa-miR-1243, hsa-miR-127-5p, hsa-miR-1468-5p, hsa-miR-183-3p, hsa-miR-188-5p, hsa-miR-190a-5p, hsa-miR-190b-5p, hsa-miR-193a-5p, hsa-miR-3159, hsa-miR-320a-3p, hsa-miR-320b, hsa-miR-320c, hsa-miR-320d, hsa-miR-376c-3p, hsa-miR-381-3p, hsa-miR-382-5p, hsa-miR-4275, hsa-miR-4429, hsa-miR-485-3p, hsa-miR-517-5p, hsa-miR-539-3p, hsa-miR-541-5p, hsa-miR-5587-5p,
hsa-miR-5684, hsa-miR-6508-5p, hsa-miR-653-5p, hsa-miR-6755-5p, hsa-miR-6841-5p, hsa-miR-6866-3p, hsa-miR-8067, hsa-miR-8076, hsa-miR-9-3p

microRNA set: MTRNR2L8
